microRNA set: PC12 Cells
Species: Homo sapiens
Database: miEAA, miRWalk Organs mature

microRNAs (4):
- hsa-miR-222-3p
- hsa-miR-15a-5p
- hsa-miR-16-5p
- hsa-miR-221-3p
